PMC3766266-1476-4598-12-70-S2.xlsx-DePreter 12 Down-Gene ID
Homo sapiens, Enrichr library Rummagene signatures

Study: PMC3766266
Set type: gene sets mined from supplementary tables of open-access papers
Resource: https://rummagene.com/

Labelled down (915):
CTAGE8, NLRP1, TAGLN3, ARHGEF15, RETREG1, CHL1, DMPK, RGS3, EVX1, CABP1, ATP5MF, RAB3A, PCP4, DNASE2, RALYL, NPTX1, SNTA1, ITM2C, DHX34, KYNU, OSBPL1A, TNFRSF21, RFX2, PKIA, TBKBP1,
AIF1, AMPH, TRAF4, ERC2, SFTPC, GSTM1, DHX32, PPIP5K1, ICOSLG, DDX3Y, RPL27A, FPGS, CYB5R1, CSF3, FXYD6P3, BLOC1S1, CLDN14, GAS7, LTB4R2, RABEP1, MLLT11, TSPAN13, HES1, TRAPPC14, KANK3,
BEX1, SLC7A7, RNF19A, ABCG5, CYP11B2, YES1, LIPE, CAPN3, GRAMD1B, AKR1C1, INHBB, HMOX1, ZNF219, LGALS8, IER3, GABRP, CCDC9, GSTA2, APOL2, LILRA4, ITGA8, KIF5C, KCNK1, CREM, ASCC1,
RABIF, STC1, GSTM2, CAMK2B, GLP1R, DNAH3, PLCE1, RBM47, OAZ1, IBSP, VDR, TNK2, TGIF2, FUT7, TYROBP, FGA, TTC38, ESRP2, NAP1L2, MSI1, NCAM1, PFKFB3, ADAP1, IGFALS, TVP23C,
PLCD1, ASAH1, NRXN3, ACTR1B, TNFRSF12A, CD14, DNAJC1, PLXNC1, GP1BB, ONECUT2, MRFAP1, CSTA, NRIP2, TNS4, CHPF, HEMK1, LILRA2, DCTN2, LPCAT4, CD151, CALB2, CCDC90B, PPP2R5B, MINDY3, IPPK,
GSTP1, NR4A1, LIMS2, S100A11, PRND, IGFBP5, ME3, PRNP, SHPK, DNAJB2, SH3BP5, CNPY4, ECEL1, PQBP1, LILRB1, SGK1, WSB1, NSG2, DLG4, ALS2CL, BAALC, CYP3A43, FAIM2, PRH2, CPEB1,
HS1BP3, DDX25, RPS11, CFL1, COL9A3, PCYT1B, PLPPR4, WDR62, REEP2, SPEG, PLSCR3, INPP1, ACADVL, PXDC1, NDUFS2, IFI30, IRF8, CAV2, AGRN, CLDN5, SLC25A16, TUBB2A, S100A13, TPPP, GSTM5,
SLC2A3, NECAP1, PLP1, CCDC106, MDFI, PLCH2, ITGA5, SDC2, ZFP36, MSX1, GJD2, FGL2, ATOSB, MAN2B2, RCAN2, EGFL7, LILRA6, SYNJ2, HSPA8, GABRB1, FOXP3, SPDEF, CHRNB2, PLAGL1, SPATA2L,
PTS, CD70, CXCL6, LTBP4, ADRA2A, ANKRA2, ADGRB1, ATF3, SAT1, PDE4B, NNAT, RBFOX1, CYP3A5, SMAD6, ACOT9, EIF4A2, CD5L, TBC1D8, EML2, FGG, CD83, PPFIBP1, ALB, PLD2, THBS4,
TARBP1, RNPEPL1, GSS, CYP2D6, SLC6A15, MC4R, EPS8L1, PHLDB1, C1GALT1C1, CACNA1A, DUSP22, GABARAPL1, SLC2A6, TTC13, ABO, TUT1, CYRIA, RHOB, MXRA7, TMEM121, PNMA3, SH3PXD2A, NDST1, CCDC71, PAM,
FOLR3, DOK2, SIRT5, TWF2, AFG3L2, KIFC3, MMP16, HLA-DMB, SYT13, FUZ, RAB3IL1, GPR162, SOD3, IDH3G, NDN, H6PD, S1PR4, B3GAT1, PVR, DPYSL3, ST3GAL4, GPNMB, LTB4R, MGLL, HOXD9,
THAP3, PSMD4, VPS28, ROBO3, SEMA6A, PRX, TNXA, TBXA2R, HMX1, POLG, SLC35C1, QSOX1, DDX54, PRB2, CLCN7, SARAF, ZYX, EMP3, FKBP8, TNXB, LMTK1, PTAFR, MGST2, RIN1, TBCA,
DGLUCY, DOHH, FOXJ1, FOSB, SH3GL3, ATP5F1A, SLC1A5, CEBPE, TGFBI, MAPK11, TUBA1A, HOXC8, BCAS1, APOBEC3H, BMP7, PRKACB, ZNF423, PRB1, GABARAPL3, QTRT1, APP, RGS1, MAP2, DKK3, PTCRA,
GPX4, LDB3, CHRNA2, AKAP8L, TNFRSF13B, PPP6R1, MTUS1, APOM, DHRS7B, SPTLC2, FLRT3, STX18, FLOT1, SCN5A, CPNE7, ZMYM5, KAT2A, RAB20, FCER1G, TRH, HOXB3, MMP19, FAXDC2, JUNB, FLNA,
ADH1A, STK11, REST, NSG1, ALDOB, NFATC4, CDKN2B, POU3F2, S100A8, LPIN2, A4GALT, TUBA4A, LILRB2, CHST8, GRIN1, TBC1D2, TTLL3, SHROOM2, BORCS8-MEF2B, CADPS2, DRAP1, ATP1B1, ESRRA, LRPAP1, LIME1,
RARA, CAVIN3, SLC50A1, B4GALT7, PPP2R1B, RPL38, HNRNPUL2, HEXIM1, ERN2, PIPOX, ARHGEF1, AKR1C3, IL1RN, SYP, SOD1, APOBEC3G, ZC2HC1A, KXD1, DUSP1, PLCXD1, SSPN, ACAP1, EGR3, AP3B1, MVD,
LMO3, LGALS3, LILRA3, PLAAT3, LUC7L, MYRF, CYB5R2, TASL, FBXL2, KLF6, EIF1AY, ACYP2, MEF2B, CTAGE15, IQCC, MYCN, NUTF2, ARID5A, ZSCAN26, CPS1, LRRTM2, POMGNT1, IGSF9B, PDE4DIP, ATF5,
FAH, REM1, LTA, FEZ1, TIMM8B, CXCL5, GPM6B, SMOX, MAPK8IP1, SELPLG, WNT10B, CD63, NR4A3, PDGFB, LY6H, DLAT, HPF1, MRPL23, RTN1, WRAP73, STARD3, NADSYN1, LRCH4, TSR2, HABP4,
CBR1, ARHGEF9, WNT11, ANXA6, ABCA1, ACAD10, ADH1C, SEMA3F, FXYD6, TMEM214, IGSF1, GADD45B, CNTNAP1, GSTA1, ATXN2L, TOMM40, ADCY3, ITGB5, TBX3, APOC1, SLC25A22, SCHIP1, IGFBP3, ZFPL1, AKR1C2,
UTS2, ZFHX2, KRI1, SH2B1, NINJ1, NPR3, TBC1D22A, MGST3, BORCS6, APOL1, AK5, HMBOX1, HSPB8, GIT1, PNPLA2, PDXK, F5, PAK4, NQO1, SLC22A4, CFHR2, HMGCS1, COCH, MINK1, MEF2D,
CSPG5, FUT9, PEA15, LPL, MAGED2, CYP27A1, ECE1, RBP1, EFNB1, POMT2, CRTC1, MAGEH1, SCCPDH, REEP1, TRMU, ACKR3, SCG2, MPZL1, ATP6V1G2, CTSD, ING4, SCN3A, RUNX1, BIRC7, NRXN1,
WLS, MRC2, CHORDC1, PINK1, CARD10, ADAMTS1, KDM5D, FOXC1, EMID1, EPOR, BCL2, CSRNP3, NAT9, PLOD2, GRIP2, TCF15, GRP, CTAGE1, BTD, APOA1, LST1, NEIL1, SPAG8, LEFTY2, DEFB1,
AGAP2, MEX3D, ZMYND11, ATP1B3, ATP6V1E1, HGH1, CFLAR, TMEM59L, GPR183, EPHB4, PDE4A, APOC4, BEX2, NLRP3, LILRB5, PRB3, IFNAR2, USF2, HNF1B, LAMA4, CEND1, KIF1C, PTPRD, ANXA2P2, INHA,
MYO15B, CDKN2A, KLF9, RHBDF1, MUC5AC, FGF18, FST, AGPAT2, ZNF76, VDAC3, APOBEC3F, PDCD1, SRC, NECTIN2, ITGA2B, LDB1, TAF6L, SV2B, GALNT11, TVP23C-CDRT4, TAF13, MIA2, SV2C, DKK1, INF2,
B3GAT3, SAMD4A, SV2A, C1QTNF3, NAGLU, PLPPR2, KRT8, GUK1, SLC2A14, QPCT, FCGRT, ANGPTL4, OPHN1, COMMD3, FASTK, OSGIN1, FOLR1, LSP1, YWHAQ, NPR1, HSF4, DNAJC4, RBM41, LGI1, AMPD3,
HNRNPL, NDRG2, NDUFC2-KCTD14, ZNF236, BTBD8, FXYD2, ARMC9, ATP1A2, ITGB4, LAMC3, FBN2, TRMT61A, CDK14, CAPG, TMEM165, LILRA1, AOAH, NAV3, ZBTB16, APOE, DRD2, FOS, CPVL, ZNF205, GCNT3,
GIPC1, RPH3A, MORN1, MTARC2, MGAT4B, KCTD17, MMP14, CACYBP, SPHK2, ADH1B, SERPINA1, NDUFS4, SMPDL3A, SSR4, CTAGE6, SCG5, TCIM, CDH10, KCNF1, MARK1, DDX17, TIPARP, BTG3, MTHFS, STMN4,
PDE4D, MAPKAPK2, FSTL3, TMEM92, FAM13A, MRFAP1L1, CTAGE9, NREP, SLC25A11, ELP3, OAT, APOBEC3B, PTN, PTGFR, FAM3A, STBD1, SPN, GFRA2, PPP1R3C, RRP1, SCNN1A, ALDH2, DCAF8, SMG5, LGMN,
FBRS, GSTA5, GTPBP6, SRF, ADORA1, FTL, TRPV6, SLC16A7, UNC13A, HSD17B14, NCAN, PHACTR2, FUCA1, TRIM3, SOWAHC, NR4A2, FOSL2, HRK, ST6GALNAC5, PJA2, SERPINI1, PPP2R2B, RHAG, PBX2, KLK1,
CENPO, DUSP2, GSTA3, TMEM63A, LMNA, HRH3, GUCY1B1, PMP2, SC5D, NCAPH2, BEX3, B9D1, SIRT2, CFHR1, PCK1, HR, DOK5, SNAPC2, RBM17, BBC3, ALDH5A1, PDE8B, UPP1, AOC3, EPN1,
TFAP2A, CYP46A1, HNF1A, GNA12, PCDH1, NDEL1, AKT3, AQP6, MTERF1, SNX15, SH3GL1, BLVRB, HDAC7, WASF3, UCHL1, SLC22A14, PAOX, ZNF365, MAP2K3, HTR3A, ELAVL3, PCSK1N, EPM2A, MAPRE3, CYP11B1,
MVP, SQSTM1, TVP23B, BMP1, FOLR2, VGF, HSDL2, RPRM, PMAIP1, PDAP1, PRCP, TERT, GOLGA2, AKR1C4, TET3, TMEM255A, GRIK5, TNPO2, VIP, ACSM5, CHKB, ANKRD2, HPCAL4, MMP25, VWA5A,
RTN4, RNH1, CADM3, GABARAP, SERPINA10, NTRK1, PCSK1, MAGEL2, ACVR2A, SRPX2, BEST1, GPR27, SNX10, COL7A1, NPEPL1, FGB, BIRC2, CLPTM1, APOA4, C2CD2L, AMN, PECAM1, SNCA, MATK, STC2,
ANGEL1, SEMA3C, SRSF8, MPPE1, MFAP3L, CD79A, TTC39A, HLA-DRA, FGGY, NCALD, MYBPC3, ANXA2, ITGB7, ZNF428, CDH18, THRA, SOCS3, CYP2D7, DOK1, ELK1, IGF1, FGF13, B4GALT4, TUFT1, NPY,
FOXO4, PRH1, PRB4, RAB32, HPCAL1, TEK, ATP2B4, PNO1, SLC1A2, NDUFC2, APOBEC3D, ACHE, SCN2A, HAMP, BRF1, CADM4, RGS11, MYRIP, MYL10, CHPF2, COX6A1, PLA2G7, MIA, AKAP7, ADCK2,
ADRA2C, MPZ, CDC37, USP15, RARRES2, SEMA6C, HEG1, EFNA3, JUN, TMBIM1, ARHGAP4, CDK10, FNDC4, DYRK1B, OMG, EIF1AX, GLI3, ARL4C, ME1, ABCA8, ASIC4, FURIN, PSMD10, WIPI1, SRCAP,
ARMC6, MLXIPL, SIX5, DEAF1, CTAGE4, POU2F2, ETV4, DEGS1, ITGAE, SPAG7, LYVE1, BICD1, PPP1R1A, SYNGR2, DDAH1
